Transcription factor: TFDP1 (transcription factor Dp-1)
Species: Homo sapiens
Database: ChEA3 tissue library, hematopoietic
Content: genes co-expressed with the factor in samples of this tissue

Co-expressed genes (300):
ANP32A, DLGAP5, HMMR, DEK, SERBP1, DDI2, HNRNPAB, H4C5, SRSF1, RACGAP1, TAF15, RP11-603J24.9, CH17-478G19.2, YBX1, HNRNPD, DNAJA4, HNRNPA3, MTRNR2L1, TLCD4, ADD2, CANX, METAP2, RP11-277J24.1, HNRNPH3, ABCB10,
ODC1, ANP32B, HNRNPA2B1, NAA50, EPB41, SLC7A1, HMGB2, VN1R42P, HNRNPM, FKBP4, NUCLEOLIN, G3BP1, UBXN10, HASPIN, NUCKS1, SMC2, CCNA2, H3-3A, EIF3A, SOFU1, ITGB1P1, RP11-423H2.1, EIF2AK1, RAN, HNRNPUL2,
SMC4, GAR1, PRKAR2B, CLCN4, TOP1, DHFR, SPTA1, CALM3, XK, TOP2A, RP3-329A5.1, MTRNR2L12, SMC1A, TSPAN17, PPIA, H3C11, U2SURP, RP11-598P20.3, MBOAT2, FAM89A, PPP3R1, LBR, CMAS, FBXO7, MKI67,
GTF2A1, TM9SF3, FBL, CDK2, RRM2, YWHAG, HNRNPK, ANLN, TARDBP, ZMAT2, DYNLL2, MT-ND6, RPIA, WBP11, CSDE1, ALAD, CD36, RP4-714D9.4, AP2B1, UGGT1, KHDRBS1, PTGES3, CDC27, TMPPE, PSME3,
SSB, CBLL1, CPOX, NCEH1, AC024937.2, PAICS, TPX2, A4GALT, RNF182, KIF4A, EIF5B, EPDR1, NDFIP1, RRS1, ARHGAP11A, LARS1, CCDC117, CAST, PRKDC, PRC1, GTF2I, SAFB, MYB, TFRC, NPM1,
PTPN11, TRAK2, STARD7, MINPP1, RP11-512M8.5, UHMK1, ATP1A1, RPL22, CLTC, YBX1P1, YBX2, RP11-797H7.1, MIMS2, HDGF, KIF11, SRSF2, WNK1, ERI2, MRPL51, MBNL3, SLC36A1, RAC1P2, RAD21, LMO2, UBTF,
AK2, PRPS1, DDX46, SLC38A5, GYPA, SUPT4H1, PKLR, HEMGN, FECH, PNN, MTND4LP13, TET3, AGO2, RP11-445J14.1, GLRX5, LDB1, ANKRD61, YWHAE, LPCAT3, TYMS, PCM1, STRADB, SLC6A8, IPO7, SLC12A6,
RP11-641D5.1, HNRNPU, RBM12, ST13, SSRP1, EIF4EBP2, NCAPG, ASXL2, RP11-321N4.5, LMNB1, MGAT3, WBP1LP2, RP5-874C20.6, TRIM10, PAQR9, KEL, H4C8, KIFC1, MAT2A, ARHGAP35, CHPT1, RPL6, ACTR2, SLC29A1, HNRNPUL1,
CNOT1, PPP1CC, BMP2K, WDR82, LARP1, EPB42, ATP5IF1, DDX18, CDH1, SMARCC1, KLF1, HCN3, JAZF1, KIF20A, XPOT, KLHL11, GSPT1, RUMY3, SLC4A1, MFN2, ACHE, CYCS, WDR5, ATP13A3, SLC22A23,
CTSE, RUMY4, ARL6IP1, PA2G4, TFAM, YPEL4, SNX12, FUS, TMOD1, C6orf89, IPO5, C9orf40, HEATR1, SUPT16H, RANBP10, SLC25A37, MTRNR2L10, CDCA5, PTMA, FOXO4, ANK1, ARCN1, MCM6, HNRNPA1, DCAF12,
MFSD2B, TMEM63B, PTP4A2, PLAAT5, BLOC1S5-TXNDC5, PDCD10, CCNB1, WAPL, DUT, RPL23AP70, WDHD1, AMMECR1, HSP90B1, BUB1B, XPO7, CCNE1, SLC2A1, DHRS13, FAM149B1, SMC3, EPCAM, CREB3L3, CDK1, RAB10, AQP3,
SLC30A1, MTND5P25, PIGQ, AMER1, EPOR, NACA, GLYR1, CENPF, PITHD1, DMTN, DCAF7, NADK2, MT-ATP8, FBXO30, RAB7A, HK1, TBC1D22B, HSPE1, RHAG, NCAPH, AP000275.65, CNOT3, NECTIN1, CCT5, NOP9
